cellular response to paraquat
Arabidopsis thaliana, Gene Ontology annotations

Any process that results in a change in state or activity of a cell (in terms of movement, secretion, enzyme production, gene expression, etc.) as a result of a paraquat stimulus.

Identifier: GO:0072756
Parent terms: is a cellular response to chemical stimulus; is a response to paraquat
Aspect: biological process
Evidence codes: IMP mutant phenotype

Genes annotated directly (1):
- AT4G17410 (DWNN domain, a CCHC-type zinc finger): involved in, IMP PMID:27676073
